Relations of Homo sapiens UHMK1 in curated interaction databases, through Pathway Commons

UHMK1 interacts with ABL1 (IntAct) [PMID 17474147]; ACVR1 (BIND) [PMID 15761153]; AIRIM (IntAct/BioGRID) [PMID 32296183]; AKAP8L (IntAct/BioGRID) [PMID 32707033]; BEX1 (BioGRID) [PMID 33961781]; BMPR1B (BIND) [PMID 15761153]; BTG3 (IntAct/BioGRID) [PMID 32707033]; CAPZA1 (IntAct/BioGRID) [PMID 32707033]; CNOT1 (IntAct/BioGRID) [PMID 32707033]; CNOT10 (IntAct/BioGRID) [PMID 32707033]; CNOT11 (IntAct/BioGRID) [PMID 32707033]; CNOT2 (IntAct/BioGRID) [PMID 32707033]; CNOT3 (IntAct/BioGRID) [PMID 32707033]; CNOT6L (IntAct/BioGRID) [PMID 32707033]; CNOT7 (IntAct/BioGRID) [PMID 32707033]; CNOT9 (IntAct/BioGRID) [PMID 32707033]; DCAF15 (BioGRID) [PMID 31452512]; DEPDC1B (BioGRID) [PMID 25458010]; EDEM2 (IntAct/BioGRID) [PMID 28514442, 33961781]; EEF1D (BioGRID) [PMID 33961781]; EFHC1 (IntAct/BioGRID) [PMID 32707033]; ELAVL1 (BioGRID) [PMID 19322201]; FYN (IntAct) [PMID 31413325]; GPBP1L1 (IntAct/BioGRID) [PMID 32707033]; GYG1 (IntAct/BioGRID) [PMID 32707033].
UHMK1 interacts with INF2 (IntAct/BioGRID) [PMID 32707033]; L3HYPDH (BioGRID) [PMID 33961781]; LMO1 (IntAct/BioGRID) [PMID 32296183]; LONP1 (IntAct/BioGRID) [PMID 32707033]; MARCKS (BioGRID) [PMID 30929966]; MRPL41 (IntAct/BioGRID) [PMID 32707033]; NDUFAF3 (IntAct/BioGRID) [PMID 32296183]; NOP53 (IntAct/BioGRID) [PMID 32707033]; NUP214 (IntAct/BioGRID) [PMID 32707033]; OBI1 (IntAct/BioGRID) [PMID 32707033]; PAM (HPRD) [PMID 10574929]; PDK4 (IntAct/BioGRID) [PMID 32707033]; PFDN4 (IntAct/BioGRID) [PMID 32707033]; PFDN5 (IntAct/BioGRID) [PMID 32707033]; PFDN6 (IntAct/BioGRID) [PMID 32707033]; RAVER1 (IntAct/BioGRID) [PMID 32707033]; RGS8 (IntAct/BioGRID) [PMID 32296183]; RIGI (BioGRID) [PMID 32513696]; SEC16A (IntAct/BioGRID) [PMID 32707033]; SF1 (IntAct) [PMID 26420826]; SMAD1 (BIND) [PMID 15761153]; SMAD2 (BIND) [PMID 15761153]; SMAD4 (BIND) [PMID 15761153]; SMURF1 (BIND) [PMID 15761153]; STMN1 (HPRD) [PMID 7724523].
UHMK1 interacts with TGFBR1 (BIND) [PMID 15761153]; TMSB4X (IntAct/BioGRID) [PMID 32296183]; TNKS1BP1 (IntAct/BioGRID) [PMID 32707033]; TRABD (IntAct/BioGRID) [PMID 32707033]; TSGA10IP (IntAct/BioGRID) [PMID 32296183]; UBE2M (IntAct/BioGRID) [PMID 32707033]; UBR4 (IntAct/BioGRID) [PMID 32707033]; UBR5 (IntAct/BioGRID) [PMID 32707033]; VBP1 (IntAct/BioGRID) [PMID 32707033].